Relations of Homo sapiens PDCD1 in MSigDB transcription factor motif sets, through Pathway Commons

PDCD1 has its expression controlled by EGR4; SP1.